Phenotype: semilobar holoprosencephaly
Species: Mus musculus
Database: Mouse Genome Informatics, Mammalian Phenotype annotations of single-gene genotypes
Description: a type of holoprosencephaly with partial division of the brain into two hemispheres, fusion of the hemispheres is present in the frontal and parietal lobes with the interhemispheric fissure present only in the back of the brain
Identifier: MP:0014278
Synonyms: semilobar HPE
Parent terms: is a holoprosencephaly

Genes whose perturbation gives this phenotype (2):
- Mks1 (MKS transition zone complex subunit 1): Mks1<tm1a(EUCOMM)Wtsi>/Mks1<tm1a(EUCOMM)Wtsi> PMID:23454480
- Tmem67 (transmembrane protein 67): Tmem67<tm1Dgen>/Tmem67<tm1Dgen> PMID:23283079
